ZNF234 (zinc finger protein 234)
Homo sapiens, ChEA3 tissue library, liver

Content: genes co-expressed with the factor in samples of this tissue

Co-expressed genes (300):
ZNF225, ZNF227, ZNF568, ZNF235, ZFP14, ZNF708, ZNF644, BRWD1, PHC3, ZNF8, ZSCAN30, GK5, ZNF555, CEP97, VPS13B, NPAT, MBD5, ZNF829, ZNF226, ZNF264, ZNF440, ZNF551, MED28, ZNF431, CCDC66,
ZNF233, TOGARAM1, NEK1, ZNF667, ZNF253, SMAD2, ZNF85, DCAF16, ZFP30, SENP7, ZNF136, ATAD2B, THUMPD1, OR7D2, FER, AP4S1, USP33, SPINK9, MTF2, ZSCAN12, TYW5, ZNF230, AFG2A, ZNF776, DDX50P1,
VIRMA, RP11-47I22.4, PDZD9, RP11-553D4.2, ZNF548, AGO3, ZNF45, ATM, ZNF724, ZNF283, RP11-44D5.1, METTL8, SANBR, GPALPP1, RP11-307A17.2, ZNF559, SLC19A4P, ZNF549, PTBP2, ZNF850, CBX5P1, CEP135, LRRC57, ZNF844, PACRGL,
DMTF1, ZNF626, ZNF445, ZNF382, RALGAPA1, NIPBL, ZNF639, USP37, CACNG8, ZNF621, UBN2, AC136289.1, GABPB2, RP11-382D8.5, FSIP2, ICE2, HTN3, DNTTIP2, CLHC1, RPGRIP1L, TMED8, SCAI, SHPRH, MAK, ZNF585A,
SMU1, CHD9, IFT81, CDKAL1, ANKRD36, MLANA, NEMF, ICA1L, LCA5L, PRP4K, OR4A14P, MED13, ZNF714, AL023806.1, SENP6, S100PBP, TMEM182, ZFP82, ZNF91, LATS1, ZNF791, ZNF426, DNAJC24, HTN1, MRE11,
HELB, CSPG4P12, KCNA7, RPS6KA5, ZNF624, RNFT2, PCNX4, ZNF419, ZNF347, IMPG2, KLHL28, CEP57L1, ZNF623, ZNF519, HINFP, BDP1, AL049794.1, OPRD1, CTD-2245F17.3, TEX10, WDR17, TBC1D23, SETD2, RC3H1, NAA25,
DDX20, ARID2, EMSY, TSGA10, ZNF606, ZNF772, ZNF793, SENP5, RP11-169L17.3, PCF11, LINC02210, RPS16P5, ASTN2, CCDC122, CLASP2, RBM28, MAB21L3, NOS1, ZSCAN26, NSD3, ZNF169, CEP128, ADAMTSL3, TEDDM1, NPFFR1,
INIP, KPNA5, ZNF594, RP11-648O15.1, ATF7IP, PWWP2A, TET2, QRSL1P3, TBC1D32, ZNF417, CARF, GSG1, CPSF2, ZNF224, G2E3, ZNF780B, RPS6KB1, RFX3, STK3, SSBP2, XRCC2, LCLAT1, C11orf65, ZNF737, ZNF562,
INTS2, PDS5B, SLC60A2, WDR5B, TMEM116, ZBTB34, ZNF565, MIS18BP1, ODF2L, ZNF625, ZNF101, POU5F2, ZNF260, ORC4, KIAA0825, COA1, LNPEP, SPEF2, KMT2C, CCDC83, LDHAL6CP, WDR48, FAM227A, MCF2L2, RIF1,
PHF3, LINC02898, SLC52A1, CYB5R5, MDM4, FAM228B, INTU, PCDHGA8, RNF169, RP11-619A10.1, SP4, ERBIN, SFT2D2, ZNF418, RAPGEF6, PGM5P2, PPIP5K2, SMC5, ZNF121, HAUS3, IZUMO2, KIR3DX1, FBXW7, DPY19L1P1, PIBF1,
VPS41, AL365202.1, ZNF250, KIAA1586, FSBP, AC008565.1, PPM1D, C2orf81, CEP44, PCDHA4, REV3L, SLC14A2, NEK5, PPIL4, TCEANC2, TMEM67, RGS17P1, ZKSCAN3, MTND5P28, ZZZ3, POFUT3, AVL9, CCDC144BP, RP11-99A14.1, ZNF329,
ATP9B, RP11-536C10.3, ZNF554, MMS22L, ZNF84, ZNF37BP, CCDC15, SNX13, NPHP3, OMG, ZNF207, MIPOL1, RP11-176H8.1, SLF2, CEP295, ZNF678, MBTD1, RP11-144C15.2, PEAK1, UBXN2A, GRAMD4P3, ZNF461, CEP350, TASOR, TRMT10B
